Cell type: Macrophages, Small intestine
Species: Mus musculus
Database: singleCellBase
Papers: Group 3 Innate Lymphoid Cells Program a Distinct Subset of IL-22BP-Producing Dendritic Cells Demarcating Solitary Intestinal Lymphoid Tissues
Tissue: Small intestine

Markers, PMID 33207209 (1):
- Fcgr1 (Fc receptor, IgG, high affinity I)
